Gene list: protein K48-linked deubiquitination (GO:0071108)
Species: Danio rerio
Database: FishEnrichr library GO Biological Process 2018
Set type: genes annotated to a Gene Ontology biological process

Genes (13):
otub1b, bap1, usp8, si:dkey-37f18, mindy1, usp33, usp37, otud5a, otud7b, usp20, mindy2, otub1a, yod1
